Organism: Danio rerio
Source: Gene Ontology annotations
Aspect: molecular function
Evidence codes: IEA electronic annotation

Genes annotated directly (1):
- ddo: enables, IEA

GO term: D-amino-acid oxidase activity
Catalysis of the reaction: a D-alpha-amino acid + H2O + O2 = a 2-oxocarboxylate + H2O2 + NH4+.
Identifier: GO:0003884
Parent terms: is a primary methylamine oxidase activity
Child terms with annotated genes: D-aspartate oxidase activity (1)
